GO term: blood vessel endothelial cell migration
Species: Bos taurus
Database: Gene Ontology annotations
Description: The orderly movement of an endothelial cell into the extracellular matrix in order to form new blood vessels during angiogenesis.
Identifier: GO:0043534
Parent terms: is a endothelial cell migration
Child terms with annotated genes: cell migration involved in sprouting angiogenesis (12)
Aspect: biological process
Evidence codes: IEA electronic annotation; ISS sequence or structural similarity

Genes annotated directly (3):
- CDH5 (cadherin 5): involved in, IEA
- EMP2 (epithelial membrane protein 2): involved in, ISS
- MYH9 (myosin heavy chain 9): involved in, IEA

Further genes annotated to more specific terms (11):
- AKT1 (AKT serine/threonine kinase 1)
- CLEC14A (C-type lectin domain containing 14A)
- EFNB2 (ephrin B2)
- EHD4 (EH domain containing 4)
- FGF2 (fibroblast growth factor 2)
- GPLD1 (glycosylphosphatidylinositol specific phospholipase D1)
- GREM1 (gremlin 1, DAN family BMP antagonist)
- MIA3 (MIA SH3 domain ER export factor 3)
- MMRN2 (multimerin 2)
- PIK3R3 (phosphoinositide-3-kinase regulatory subunit 3)
- SRF (serum response factor)
